Organism: Mus musculus
Source: MSigDB 2026.2.Mm, Mammalian Phenotype Ontology

Members (506):
Hmbs, Abhd12, Tsn, Vim, Drd1, Kmt2d, Chchd2, Acbd5, Rai1, Syne1, Matr3, Pitx3, Cfap276, Grin2b, Otog, Ncoa1, Srrm3, Spg7, Pmp22, Uchl1, Atxn3, Ank3, Gtf2ird1, Camk2b, Cp,
Elavl3, Chchd10, Spg11, Lmna, Stub1, Ireb2, Tatdn1, Cox6a1, Grin2c, Tmod2, Mecp2, Mto1, Akap5, Rhbdf1, Elp6, Afg3l2, Atxn1, Cplx2, Coq8a, Dlg4, Gcdh, Dbnl, Lnpep, Fus, Nf1,
Slc17a7, Tacr1, Hipk2, Clta, Dmd, Npas3, Discn, Otop1, Slc12a6, Il10, Kcnd3, Htt, Atf2, Cers6, Mbp, Zscan10, Trpc3, Hsd17b2, Klf9, C9orf72, Ccr10, Phyhipl, Ptpn4, Frzb, Rasd2,
Capza2, Zic1, Gria3, Gbx1, Clp1, Vegfa, Neurod2, Arid1b, Optn, Zranb1, Atp8a2, Mir592, Clcn3, Hfe, Dcaf6, Marveld1, Sez6, Cdk4, Syt4, Zic3, Mettl3, Eif2b5, Atm, Vcp, Ctnnd2,
Sez6l, Prrt2, Atg4b, Lama4, Gm2a, Qki, Spg21, Ppargc1a, Ntf3, Nrcam, Cacna2d2, Kcnma1, Pfdn1, Gdf15, Cldn19, Gt(ROSA)26Sor, Slc1a4, Emd, Ntf5, Arsa, Pafah1b1, Tmem106b, Hexb, Vps13b, Cdkl5,
Adcy5, Ighmbp2, Hprt1, Nlgn3, Frrs1l, Pla2g6, C1ql2, Cacnb4, Cacna1a, Rps6ka3, Vps13a, Als2, Pole4, Ubr1, Fxr2, Kif1b, Ctnnb1, Reep1, Mdga2, Slc18a3, Igdcc3, Grin2d, Sp4, Bicd2, Prex2,
Tor1a, Gjb1, Arv1, Hoxc10, Wasf1, Kalrn, Stim1, Slc26a4, Ciz1, En1, Kcnn2, Ube3a, Nxph3, Borcs7, Usp14, Mapk6, Hcn2, Mir145a, Slc7a8, Enho, Mbd5, Arhgap32, Mtmr14, Tlr3, Zswim6,
Ddc, Agl, Cwh43, Tmprss3, Hspd1, Atp1a2, P2rx2, Nkx2-1, Mapk10, Epm2a, Acsl6, Myt1l, Prkaa2, Efnb3, Aga, Spast, Calb2, Fig4, Clcn1, Jakmip1, Litchi, Dst, Susd4, Hgsnat, Anxa11,
Tpp1, Atp1b2, Smpd1, Car8, Sgce, Ebf2, Wdr45, Lamb1, Npc1, Polg, Trim67, Fas, Nrdc, Abcd2, Ccr9, Gria2, Gabrb3, Adamts7, Ppt1, Sbf2, Cln3, Stxbp5l, Lrp2, Gnao1, Nkx6-2,
Zfp212, Vapb, Tnf, Ap4b1, Herc1, Sigmar1, Trib2, Arx, Celsr3, Fgfr2, Etv1, Naglu, Dner, Th, Apc2, Grm2, Syt2, Grm7, Sod1, Hadha, Ip6k3, Ppm1l, Scn4a, Morc2a, Sstr2,
Cbln1, Ss18l1, Trak1, Nlk, Klc1, Itsn1, Kcna2, Immt, Fgf14, Cdk5r1, Foxg1, Vamp1, Prkn, Dgkg, Slc6a8, Nes, Arcn1, Cend1, Trmt10a, Cybb, Rorb, Chd6, Ndn, B4galt2, Htr2c,
Otud7a, Minar2, Cycs, Shc1, Timm8a1, Cntnap4, Snap25, Myo5a, Opa1, Adck2, Adamts4, Oca2, Cckbr, Pcdh9, Micu1, Slc6a3, Fmr1, Ptprr, Gas7, Lrrc4b, Ppp2r5d, Agrn, Park7, Cacna1c, Myo15a,
Ermn, Slc25a12, Mapk8ip2, Olfm2, Foxp2, Zfyve26, Cntn1, Trim32, Dmrt3, Snph, Hax1, Rnf170, Prkar2b, Washc4, Gabra1, Timm23, Cldn11, Lepr, Elfn1, Ndufs4, Fuca1, Grn, Gaa, Gigyf2, Reln,
Scyl1, Acer3, Brinp1, Cpeb4, Kcnj11, Tardbp, Grid2, Itpr1, Fbxo41, Barhl2, Mcoln3, Dtna, Clip2, Atxn7, Synj1, Pde10a, Crebbp, Shank2, Sun1, Galc, Ntsr1, Bmp7, Dync1h1, Met, Dctn1,
Zdhhc17, Trpv1, Faf1, Zfp106, Agtpbp1, Tmem175, Nox3, Adgrg6, Snca, Anp32e, Etv4, Grin2a, Ldb3, Adgrg1, Kcne1, Sacs, Ankfy1, Atp2b2, Atp2b1, Dnajc5, Gars1, Src, Jph3, Vps35, Slc25a32,
Ndrg1, Wdr81, Hsd17b4, Bdnf, Mafg, Gpr88, Rnf103, Dnase1l1, Cntn6, Adnp, Tmco1, Fev, Shank1, Btbd9, Gnptab, Rora, Rgs4, Tcap, Plp1, Drg2, Surf1, Gpr37, Dscam, Adam11, B3galt2,
Taco1, Plcb4, Myh10, Grm1, Coa8, Camk4, Rpl27a, Kcnq1, En2, Htra2, Setx, Vdr, Thoc2, Cadps2, Ube4b, Cstb, Abcd1, Lrrc7, Prx, Epha4, Atp1a3, 1600014C10Rik, Astn1, Epg5, Nr4a2,
Cacng2, Hnrnph2, Inpp5a, C1ql3, Atxn2, Sctr, Lpin1, Cacna1g, Arhgap10, L1cam, Glra1, Syap1, Camkmt, Rtn4r, Scn8a, Ercc6, Vipr1, Slc2a1, Pycr2, Shank3, Ntrk3, Spart, Asah1, Stmn2, Bckdk,
Slc8a3, Eef1a2, Rab18, Gli2, Pitrm1, Elavl4, Grin1, Alpl, Csf1r, Wfs1, Stau2, Dnm1, Hspb8, Gal3st1, Musk, Slc18a2, Slc9a6, Cmah, Ptprg, Pcdh15, Drd2, Mapt, Mag, Fign, Bace1,
Aspa, Nf2, Atp7a, Ptprz1, Ddhd2, Mid1, Trmt1l, Herc2, Aifm1, Prnp, Pcdha9, Kel, Selenop, Gnaq, Psap, Gdap1, Mpz, Klhl1, Sptbn2, Cntnap1, Dock3, Tubb4a, Ttpa, Egr2, Fa2h,
Ccn4, Prkcg, Ttll7, Grin3b, Abl2, Wwox

Gene list: MP_IMPAIRED_COORDINATION
reduced ability to execute integrated movements of muscle
Exact source: MP:0001405
